Transcription factor: MITF (melanocyte inducing transcription factor)
Species: Homo sapiens
Database: DoRothEA
Confidence scale: A (highest, curated) to E (lowest, predicted from motifs or co-expression)

Confidence A, negative mode of regulation (2):
- BCL2A1 (BCL2 related protein A1)
- CDKN2A (cyclin dependent kinase inhibitor 2A)

Confidence A, positive mode of regulation (33):
TYR TYRP1 DIAPH1 FOS SERPINF1 TRPM1 GPNMB CLCN7 APEX1 PPARGC1A PMEL GPR143 MET ACP5 SNAI2 BEST1 HERC2 RAB27A CTSK HOXB4 ITPR1 BIRC7 TBC1D1 KIT BCL2
STARD13 CDK2 MLANA OCA2 MAPRE2 DCT HIF1A PRKCB
